protein palmitoylation (GO:0018345)
Drosophila melanogaster, FlyEnrichr library GO Biological Process 2018

Set type: genes annotated to a Gene Ontology biological process

Genes (26):
app, CG10344, CG13029, CG1407, CG17075, CG17195, CG17196, CG17197, CG17198, CG17287, CG18810, CG4483, CG4676, CG4956, CG5196, CG5447, CG5880, CG8314, Charon, Dnz1, GABPI, Hip14, Patsas, por, rasp,
Zdhhc8
